Gene list: keratinocytes
Species: Homo sapiens
Database: Harmonizome dataset GeneRIF Biological Term Annotations
Set type: biological term
Association: gene-biological term associations from literature-supported statements describing functions of genes
Measurement: association by literature curation

Genes (690):
CFTR, TLR7, AKR1C2, PRDX2, CCL27, TTR, FN1, RYR3, WNT3A, SERPINF1, OPN1SW, CD9, CDH13, P2RY1, NES, CCL20, TRPC1, DNASE1L2, HCST, CXCL9, YWHAZ, JAK2, NOX5, NFKB1, PPL,
KRT17, PEBP1, ABCA12, NOP53, AREG, CYBB, TERT, FAS, GSTP1, ADAM17, HIF1A, CCL22, JUN, IL17A, CUX1, CD109, CYP27B1, CD3D, ACER1, CTSK, WNT1, NOD2, IL21R, SELE, CRH,
THBD, GATA3, SLC22A4, CYP4F11, IKBKB, MPO, MAP2K1, SERPINE1, IL4, AAGAB, RALA, PDGFB, IGFBP3, BMP6, WEE1, IDH1, IL13RA2, STAT5A, FGF7, CAMP, EVPL, MMP3, TLR1, TLR4, CRABP1,
S100A10, RIGI, ID1, TNFRSF10A, CYP26A1, SRSF3, LGALS1, DKK1, CDC42BPA, TFF3, SFN, TCHH, TRPV1, S100A2, GSTT1, LRP2, KAZN, BAG1, IGF1, ATP2A2, IL18BP, CLEC7A, MIR17, GNAQ, PITX2,
TNFSF12, IVL, APOD, LAMA3, ESR2, P2RX7, PKP1, CDKN1C, STAT1, PPP3CB, GPNMB, P2RY4, KRT79, MDK, TRAF6, SOD1, RBP1, PADI1, HK2, HTR2A, MAPK7, AKR1B1, LOX, S100A9, SELL,
CERT1, CCR4, CXCL1, MAPK13, KRT1, APOL1, TCHHL1, ATF3, KDR, NOS2, CDKN2A, PADI2, P2RX5, S100A7A, KRT14, HDAC2, SNAI1, NOTCH1, CCL5, IFNB1, EDN1, ST14, EIF4EBP1, ALDH3A2, UTF1,
FCGR3A, ROCK1, POMC, CXCL13, TP53, CTSE, DEFB1, NFE2L2, S100A7, BCL2, CD14, THBS1, IL17F, COP1, LTB4R2, MITF, SLC7A1, SPRED2, CCL26, ITGB3, DSP, PANX1, PLCG1, MAL, BMP4,
IL1B, APOBEC3B, POU5F1, APOBEC3A, MMP1, HMOX1, MME, LAMC2, PLCE1, RECK, CASP3, PTK2, RAP1A, GJA1, TNC, IL36B, CALML3, MTOR, SPP1, MATN2, SEMA7A, TLR3, ESR1, SIRT6, CASP14,
FASLG, PDGFRB, APEX1, PRKCG, TRPC4, LMNB1, SNAI2, SCRIB, APOBEC3G, CEBPB, BMP2, CSRP1, TNFSF11, PDGFA, CSTA, RYR1, S1PR1, LEP, MMP2, MIR125B1, SLCO1B3, ANXA9, ITGB4, MC1R, PTEN,
BCR, CFLAR, PTK6, LORICRIN, STAT3, CD36, NOX4, APOBEC3F, DSG3, SYK, YAP1, MAPK14, APP, TP63, ANXA2, HSPB1, GPRC6A, CDH3, ANOS1, LOXL2, CKAP4, TSHR, IGFBP7, FZD1, F2RL1,
SORBS2, FAT2, TLR9, TLR8, LAMA5, GJD3, TGFB1I1, HGF, SOCS1, SPINK5, TCF3, MIR99A, HR, KRT15, PRKAB1, RARA, FLG, TRPC6, LAMP1, CEBPD, MIR483, CD86, NR2C1, GLI3, CLDN1,
MIR34A, CD74, TGFA, IFNG, CDC42, PDPN, NQO1, TGM3, ITGB1, SLC7A2, SMO, PON2, PRDX1, KEAP1, VEGFA, CSPG4, DEFB103A, IL10, DIABLO, HOPX, CD274, RELA, EGFR, BNIP3, MAPK8,
HSPA4, ATP2C1, MMP9, PDZK1IP1, MSH2, IGF1R, CCND2, TIMP2, RYR2, TSLP, LEF1, SPHK1, SP1, IFNK, PCBD1, PLAU, DST, PTAFR, SOD2, PLG, SSH1, TOM1L1, PKMYT1, TRADD, SLC18A3,
WNT4, IL1A, RAC1, GSTM1, HRH4, ST8SIA1, ECE1, POU2F3, GLI1, ICAM1, PROCR, ITGA3, DLG1, CNR2, CD1D, PCNA, ASAH1, FIZ1, SORT1, HMOX2, HBEGF, CFH, PI3, IL22RA1, EPAS1,
OPN1LW, TGFB1, MZF1, IL31RA, TNFSF10, GLP1R, PRKCB, MIR205, FOXO1, RAB11B, TFAP2A, LGALS3, FGFR3, CHGA, AKR1C1, MMP21, PKP2, MTA1, PTCH1, IL20, CD44, CASP4, ADRB2, FOXO3, IL4R,
GJB6, TNF, TNFRSF17, S100A8, SLC39A2, KPRP, YY1, EMILIN2, PRKCA, GJB2, BAK1, CAPN1, ADM, FOSL1, PTPRK, ACTN4, MIR31, IL19, IRF6, PMAIP1, MIR135B, GAS1, C1GALT1, JUNB, STX2,
SST, FERMT3, SERPINB13, ALDH1A3, MAPK3, NGFR, GRIN2C, FAIM2, ITGB6, RPE65, MAPK9, IL24, SEPTIN1, ID2, CDX1, FCGRT, CCR8, HDC, TM2D1, NGF, PIK3CG, CYP1B1, SSH2, PRF1, NEDD4,
AIM2, NF1, TRIM29, OPN1MW2, EDNRB, CD40, YY1AP1, FAIM, NOX1, F2R, FAT1, FCGR3B, TLR6, IFI6, E2F1, BCL2L1, COL7A1, CFL1, KPNA2, PRKCD, IL31, IL6, NR2C2, ITGA6, CCND1,
SSH3, DUOX1, IFIH1, AIRE, GZMB, DYRK1A, PSPH, MIR675, DDX5, PIK3CB, CCL28, AKR1C3, KRT16, IL18, NOD1, UCP2, MIF, REL, NFKBIA, S100A4, IL13, POMP, TLR10, IL10RB, SIRT1,
DNM1, SERPINB2, BDKRB2, FGF10, ROCK2, MYH9, POU3F1, PRKCH, KLK5, FLT4, SORBS3, FGFR2, FURIN, UCP1, RBL2, F7, MAPK1, IL17C, DEFB103B, TNFRSF1A, HSP90AA1, COL16A1, CTSV, FOS, CASP7,
CLIP1, KLF5, HRAS, TGM1, CALCRL, AHR, EGF, ITGAE, NR1H3, IL22, KRT6A, PRKD1, E2F7, RHBDF2, TLR5, OCLN, ITGAV, CTSS, MMP28, DEFB4A, ABCA1, RPS6KA5, CCL17, DKK3, PSIP1,
PRSS27, CXCL10, CLDN4, CYP11A1, PPARA, VDR, KLK7, APOBEC3D, BACH1, PLK2, TNFRSF12A, RB1, IL23A, TMC8, UCP3, KRT10, MED21, NRP2, CXCL8, BAD, FERMT1, ADAM10, CCNB1, LAMB3, MMP13,
GLI2, CDKN1B, CYP4B1, MVK, ELAVL1, MIR203A, IFNL1, RHOA, CDK1, HNF1A, FLT1, LAMP3, EGR1, CCN2, PPARD, ABCG1, EIF2AK2, SIX1, TNFRSF6B, TRAF3IP2, P2RY2, ARNT, TLR2, CYB561, XPC,
LCN2, RAF1, HMGB1, STX3, HDAC1, SDC4, AGER, ALB, MYC, STAT6, LBP, JAK1, KITLG, MMP19, SLPI, PRINS, FMOD, SERPINB4, IRF3, PPARG, RAB7A, DND1, CASP9, CRHR1, WDR48,
NEWENTRY, TBX3, CAV1, HSPG2, MMP14, HPGD, HOXA5, CDK4, DSG1, SLC23A1, KRT5, RXFP1, KLRF2, BMI1, GRIN2D, BCL2L11, CDH1, CNR1, APOBEC3C, SERPINB6, IL12B, SIPA1L1, SKI, CX3CL1, SULT2B1,
CXCL11, LMNA, AQP3, WWOX, TRPV6, APOBEC3H, SOCS3, CLEC2A, CCL2, MIR146A, NRP1, MAPK8IP3, HAS1, CCR10, KRT19, S100A11, CHRNA7, IL32, PTTG1, PTGS2, TIMP1, IL33, CDKN1A, NR3C1, HSD11B1,
SCEL, BIRC2, KCNN4, SIRT3, AKT1, SSTR3, FABP5, CXCL16, CMKLR2, RHO, COL17A1, FOXM1, CFI, XDH, PARP1, SERPINB3, CXCR2, CCR6, SDC1, RXRA, GRHL3, YWHAB, PADI3, CCN1, ERBB2,
CEBPA, SOX9, GCHFR, ID3, CASP8, CEACAM1, TBC1D2, CASR, NTS, MAPT, TGFBR1, RARG, NFX1, MIR24-1, RND3
